Organism: Homo sapiens
Source: Harmonizome dataset DisGeNET Gene-Disease Associations
Set type: disease
Association: gene-disease associations curated from genetic association studies
Measurement: genetic association by data aggregation from genome-wide association and other genetic association studies

Genes (8):
- GABRB2 (gamma-aminobutyric acid type A receptor subunit beta2)
- SOD2 (superoxide dismutase 2)
- GABRG3 (gamma-aminobutyric acid type A receptor subunit gamma3)
- DPP6 (dipeptidyl peptidase like 6)
- HTR2A (5-hydroxytryptamine receptor 2A)
- SLC6A11 (solute carrier family 6 member 11)
- BDNF (brain derived neurotrophic factor)
- HSPG2 (heparan sulfate proteoglycan 2)

Set: Neuroleptic-Induced Tardive Dyskinesia
Link: https://www.disgenet.org/browser/0/1/0/C0543891
